# AIFM1

Organism: Homo sapiens
Source: miEAA, miRTarBase mature

microRNAs (6):
hsa-miR-155-5p, hsa-miR-30c-5p, hsa-miR-34a-5p, hsa-miR-26b-5p, hsa-miR-484, hsa-miR-877-3p
